Organism: Homo sapiens
Source: ChIP-Atlas target genes
Method: ChIP-seq peaks within 1 kb of the transcription start site, averaged over public experiments; at most 1,000 genes are listed

Genes ranked by mean peak score (1000):
NPAS4, HAL, XKR7, IQSEC3, LOC388282, HPCAL1, FGA, TRIB1, SORT1, RFFL, SLC45A4, SLC39A7, RXRB, RAB37, DAAM1, PPARGC1A, PLEKHM3, DAGLB, SEPTIN9, HTR5A, AHCY, SERPINA11, SPAST, TANK, SPATA2,
LRRC2, RHBDD1, IRS1, ARSB, NRL, DCAF11, SAXO2, EFL1, SEC14L4, LRP10, SSTR5, GLRA1, ATG2A, NFIA, MTRNR2L2, L1CAM, SULT2A1, CELSR3, LYZ, BROX, AIDA, SH3D19, GLTPD2, MARCHF8, VNN3P,
SRARP, SELENOP, FUT5, TBL1X, TAB1, APOA2, MTF2, MAF, ISG20, IL15RA, GREB1, TXNIP, HNMT, BDH1, NADK2, LURAP1L, CITED2, TRIM44, IFT38, FAT4, LRIG1, RBMS1, ARHGAP45, TTC3, STAT3,
SLC51B, CYBA, EFNA1, KRTAP3-1, DHX8, ABCC6, FGD4, CPLX2, GNG4, MTRNR2L8, TBX3, A2M, NAT8, TBX2, RANBP3, CX3CL1, ZNRF1, WDR48, SCN11A, HNF4A, APOB, DUSP6, VTA1, TTI2, NMBR,
DSP, CLDN14, STX16, NEURL2, CTSA, KIZ, TRIM74, XRN2, ETV4, PCGF5, PRRG4, NFE2L2, CCN2, DEPP1, MGST2, EEIG1, PKP4, TMEM140, F2, OSBPL6, CYP3A43, APOM, MED23, SPOP, SF3B5,
KATNA1, HNF4G, SLC44A1, PPP1CB, ALG10, AHSG, DKK1, RNF213, MRPS31, GRB7, IRF9, CNOT2, NDUFAF5, ESF1, DUSP11, USPL1, HMGB1, CBLL1, NR0B2, KANSL3, HSD17B2, SH3BP4, NGEF, IGFBP1, RCL1,
FABP1, CPVL, TRIP4, NME1-NME2, NME1, C4BPB, TBC1D15, TMEM242, BTG1, MAML3, CCL20, AGT, AJUBA, ABCF1, CHGB, MYADM, ARHGEF10L, TACO1, LMO7, ELOVL6, MRPL44, UAP1, ITIH3, DLC1, VCPKMT,
FOXN2, NFAT5, PRRT1B, FOXJ3, EAPP, STEAP2, NFKBIA, SEMA4G, STAT1, FOXP1, PGC, ARID5B, POLR3E, H4C12, GTF3C3, RABGGTA, HPN, CCDC88A, PLXNB1, PRMT5, HIBADH, RPL27, IL1RN, CLP1, CBS,
JAML, DDX18, LIN54, DCP1A, CA5A, GLT8D1, METTL9, BARHL1, ARG1, SEPSECS, LDLRAD4, NEK2, MOB4, SYN3, C2, TRIM50, SLC35H1, LARP1, TMCO6, CDK5RAP1, TF, SPINK1, ARRB1, USP54, DHX40,
TMEM9, KIFC3, CCR6, JUNB, IPO4, SLC7A6OS, PRMT7, EPHA10, UBE2Q1, SERPIND1, PUS10, PEX13, ANKS4B, RASSF10, RNF43, RPS7, CFB, LCORL, FGL1, CCDC107, ZFP36L1, ESYT3, SNRPB2, ZNF740, CSAD,
DTD2, GDF15, IDH1, ZNF250, CHN2, LRMDA, SORBS2, MBNL2, ZNF292, MIA2, KLF11, IRF2BPL, PIKFYVE, FAM227B, DTWD1, ERBB3, SUPT16H, ZCCHC3, CDC14B, ASCL2, SLC25A21, RETREG2, CNPPD1, NR2F1, DIPK2A,
CSTF1, AURKA, POLDIP3, DIP2C-AS1, DHTKD1, ING3, AP3S2, RALGPS2, NUF2, ECT2, KRT18, STX18, BAIAP2, HERPUD2, GSTO1, SH2D6, DHRS3, TTC39C, PRKCE, HEATR5A, EPB41L4B, NUP153, DDX19B, ADRM1, MC1R,
TOR1A, CCDC117, SERPINA1, TM4SF5, FAM107B, H4C15, H4C14, GLYATL1, HPR, PGRMC2, SLC19A2, F7, CAVIN2, SIRT5, DPY19L4, HEMK2, GDAP1L1, YAP1, NKD1, FOXA2, TATDN3, SULT1A4, SULT1A3, SLC7A6, RHOH,
NSL1, PSMF1, OGT, N4BP2L1, UCHL5, RO60, BCL2L11, NTSR2, HEXB, WDR36, ACSM1, MISO1, H4C3, BKGD, TBCEL-TECTA, TBCEL, ERLEC1, ASB3, COPS7B, WTAP, SOD2, NOP14, GRK4, MTIF2, FYB2,
TMEM123, PIK3R3, MFF, SF3A3, HSD17B11, SCFD1, DSTYK, PPM1H, LHFPL5, SLC26A1, OSER1, GORASP2, OSBPL2, NAB2, G6PC3, WASHC2C, DDX1, BHLHE40, AP1AR, AMBP, UTP14C, SERPINB1, RNF103-CHMP3, RMND5A, INTS12,
GSTCD, ALG10B, KDM3A, FASTKD1, PEX3, ADAT2, TBP, PSMB1, PHF8, ARHGAP24, UBE2B, RFC1, NDUFAF1, MNAT1, CDKL3, PARL, FAM8A1, AGMAT, DPP4, HECTD1, CTNNB1, SMIM14, CLK1, CPOX, SLC25A36,
PHF3, RPL31, PPARD, RBM28, ATP7B, ALG11, AAR2, ASPA, UBL7, SIRT1, PLPPR1, MRPS18C, LYSMD3, HELQ, FBXO32, LRRC59, HES1, HERC5, ELK3, KRT23, DBI, C2orf76, INSIG2, ASGR2, SCAF11,
MAP1LC3B, LRRC37A3, FBXO31, NFILZ, CPN1, HEBP2, SERPINE1, SRP54, PACSIN2, PIM1, NHLRC1, SMPDL3A, LEMD3, APOL1, PCK1, CDIP1, SPTBN1, NCOA3, GABARAPL1, BAZ2B, RPL37, CCNL1, NRSN2, ITPK1, TEFM,
RTF2, MET, MAPRE2, APOL2, FRA10AC1, CYP4F3, KIF12, EIF4A3, SINHCAF, DR1, SF3B6, FITM2, FAM228B, ZFYVE16, CD302, HP, SKIDA1, ZNF341, GLUD1, CLU, TIGD1, NR1D1, EIF4E2, MAZ, DISC1,
TJP2, YIPF4, PTPRN, MTMR4, TBPL1, SOAT2, FZD5, DNAJC19, PHLPP1, YARS1, UGT2A3, SNRPB, S100PBP, MRPS23, DHDDS, DRG2, IRF2, LRRC75B, ATF6, GTF2H2C, TPTE2, PAH, PDHB, ESCO1, HNF1A,
CHRNB2, ABHD16A, LRP6, CAPG, SSBP1, MRPL45, DUSP10, CES1, CDC73, ATXN2L, YTHDC1, MSL2, WDFY1, ST6GALNAC6, SMG1, NPPB, MDP1, NOL7, U2SURP, RIF1, LAMTOR5, ZFP36L2, TIMM13, ALDH3A2, VTN,
SARM1, SEC23A, CBFA2T2, SPAG16, SECISBP2L, SOWAHC, SEPTIN10, HAAO, CCAR2, USP30, PCNA, G6PC1, G2E3, TBC1D13, SGTA, PTP4A2, LGR5, HIBCH, SLC39A3, SNAP25, CREBL2, ORM1, COPS8, SDR39U1, RPL23,
PTP4A1, ANGPTL8, H4C11, ASF1A, SPRED2, MKRN1, MBTPS2, CCDC50, PTBP3, ADGRG3, NBR1, GFOD1, AMOTL2, TMEM230, RAB5IF, IFT56, DNMT3A, NCOA5, FAM13A, CCDC59, ZMPSTE24, GTF2H2C_2, CRNKL1, CFAP61, SLC24A1,
INTS14, CCL15, TSFM, OPA1, C2CD2, ZBTB38, GINS3, COMMD2, SMIM26, HSD17B4, CCNDBP1, RANBP2, PPP1R3E, VGF, UGGT1, PHF10, PFKFB4, MAP3K2, LFNG, UGT2B10, PSMB6, PROS1, SOS1, MMUT, MIXL1,
CENPQ, CPSF4L, MCM7, AP4M1, SLC33A1, TGFBR2, C3orf86P, ACTR3, NID1, SCGN, PSMD3, NLRC4, H4C4, PIK3CA, DCAF10, CALD1, SVIL, SUPT7L, SLC4A1AP, SCP2, POLR1H, DUS2, DDX28, PPIP5K2, LOC112694756,
GIN1, CFAP20, APOA1, AKAP1, RPS13, NUP54, LCK, CUEDC1, MTERF1, INTS5, SLC25A40, PGK1, MANSC1, DBF4, TMEM186, SLC30A6, PMM2, LATS2, IQGAP2, USP32, TXNRD2, RFESD, EXOSC6, PRDX3, MXRA7,
CHPT1, SNX17, EIF2B4, CPPED1, KCNMB3, RBM45, GALM, FOXN3, TMEM98, PSMA6, PAXBP1, CWC25, USP9Y, ZC3H6, SCAND1, TINF2, SPRY1, RPS3A, RPL5, DLX4, ARL14EP, MRGPRX3, WBP2, SLC7A5, PMVK,
H4C2, HDAC2, ANKRD1, MDC1, CANT1, NEU4, HNRNPD, SLC12A5, R3HCC1, MGAT1, HERPUD1, KDM1A, RBBP5, ECHDC2, TNFRSF21, SOX6, ATR, TTR, SMAD7, PROC, ZNF184, TSN, CTNNBL1, TLE3, GHRL,
SLC25A10, GCFC2, CUL7, CCDC174, NT5C2, LONP2, FOSL2, ABCC11, SRRM3, GRM1, ZNF843, PPP1R11, LEAP2, GPRC5C, ABT1, SREBF2, NSFL1C, MRPL53, HPCA, SCNM1, LYSMD1, TMX4, SNRPE, BNIP1, BHLHA15,
GNPNAT1, APOLD1, AATF, VILL, TRMT6, SMARCD2, MCM8, SERPINF1, PSMD7, ETFB, SRSF5, NAA20, EPC2, IST1, DIAPH1, CALM2, VPS25, STK4, MRPL39, GTF2H2, BPIFB2, ACSL5, RWDD1, CACFD1, ROMO1,
NFS1, HINT3, GZF1, GMCL1, ARL6IP1, TBC1D19, SEC14L5, NDUFC2-KCTD14, NDUFC2, CCDC138, SLC25A45, CHIC2, FASTKD4, RCAN1, WDR86, SLCO2A1, POC1A, NAGK, YAE1, RPL21, PRDX1, PCID2, LTBR, CUL4A, COBLL1,
WNK4, TSPAN10, NPLOC4, NCOA7, BMS1, TNFRSF10B, SST, GOLT1A, AARS2, TOX4, RAB2B, RAB17, ISCA1, DCAF8, CSTPP1, METTL2A, APOC3, ANKRD36C, TM4SF1, IARS1, GCLC, ZNF668, ZNF646, RICTOR, LOC112577592,
FAAP20, RNF38, UTP25, PRRC2A, GAS2, CRADD, C6orf89, PLIN2, HYAL4, GTF2H3, EIF2B1, ZBTB4, TMEM167B, RAF1, POLR2A, PIP4P1, FLOT1, TAF3, SP5, IKZF3, CRBN, CLIC1, HEXA, FOXQ1, SPTLC1,
INHBE, CNTRL, C5, ABLIM1, THOC5, RNF19A, PTPN4, NABP1, DCLRE1B, AP4B1, MRPL58, VIRMA, UBA6, EVI5, TCIRG1, SEZ6, ORC4, NDUFS3, MBD5, KBTBD4, UMPS, PINX1, CRLS1, CNEP1R1, TMEM248,
DYNLT2, SRFBP1, SOX12, ERMARD, ATP5MC2, SRSF1, HS3ST2, ZKSCAN2, UNC80, TMEM51, SEC14L1, PCM1, CILK1, WDR74, TMEM181, TRIAP1, PERCC1, PDE4D, PET117, KCNK12, KAT14, HES3, NDE1, MARF1, IL4R,
E2F6, BCAR3, WDR11, LRP2BP, ANKRD37, ABCC2, ZNF219, SNRPD1, SLBP, FDXACB1, EIF2B3, CCDC92B, CFAP68, ARIH1, TFF3, SCAP, MBD6, LNPEP, RMND1, MAPK8IP2, GTF2B, DCPH1, YPEL5, SAR1B, ATP1B1,
TMEM14B, SRSF11, AMBRA1, ZCCHC9, UBB, RUSF1, PRRG2, NOSIP, JMJD1C, HSPE1-MOB4, HSPE1, HSPD1, GSTA4, CPSF4, ATG9A, ANKZF1, WASHC4, TPP2, REXO5, NSA2, HBP1, GFM2, ERI2, TNFAIP1, TMEM208,
POLR2C, MMP24, FBXL9P, IFT20, TUBGCP3, F10, DENND5B, CYP20A1, DRC7, CENPA, UROC1, DNAJC22, ZNF337, ZNF23, SCRN3, EXOC3L4, CIRSR, CCNC, ZNF76, ZNF165, TRAPPC6B, SCRT1, COMMD1, CCT4, RPL38,
GRAMD1A, COIL, NFX1, LOX, FAM133B, AQR, TSG101, TCAF1, SLC25A51, SH3PXD2A, RNF130, PUM2, MEA1, KLHDC3, GOLGA1, POFUT3, EXOSC5, BCKDHA, NOC3L, MRPS15, PTPN12, FMO5, WFDC3, SMLR1, RRN3,
RNF149, MRPL38, DNTTIP1, ZMYND8, TMA16, SEMA4B, RRP15, PSMD9, PDE8A, ORM2, HPD, MRPL16, FEM1C, EDEM2, RSRC1, RPS6KA5, PCK2, MRPL3, HSF4, DGLUCY, TTC6, PHF1, PDE11A, GOT2, FOXA1

Factor: FOXP4 (forkhead box P4)
